ABalaaaalpa
Caenorhabditis elegans, WormBase anatomy annotations

embryonic cell

Identifier: WBbt:0006368
Parent terms: is a apoptotic cell; is a embryonic cell

Genes expressed here (3):
- egl-18 (Putative transcription factor egl-18): WBPaper00004833
- hcp-3 (Histone H3-like centromeric protein hcp-3): uncertain, WBPaper00005281
- elt-6 (Transcription factor elt-6): WBPaper00004833
